microRNA set: Signaling by high-kinase activity BRAF mutants
Species: Homo sapiens
Database: miEAA, miRPathDB Reactome mature

microRNAs (24):
hsa-let-7a-5p, hsa-miR-1243, hsa-miR-1268a, hsa-miR-1268b, hsa-miR-139-5p, hsa-miR-140-5p, hsa-miR-143-3p, hsa-miR-181a-5p, hsa-miR-224-5p, hsa-miR-2681-5p, hsa-miR-29a-3p, hsa-miR-29b-3p, hsa-miR-34a-5p, hsa-miR-3654, hsa-miR-378a-3p, hsa-miR-4662a-3p, hsa-miR-494-3p, hsa-miR-550a-3p, hsa-miR-585-3p, hsa-miR-642b-5p, hsa-miR-6808-3p, hsa-miR-6859-3p, hsa-miR-7973, hsa-miR-9-3p
